Disease: Nervousness
Species: Homo sapiens
Database: DisGeNET, all sources
UMLS: C0027769
Class: Sign or Symptom

Score 0.1 to 0.3 (6):
DLST, MADD, YLPM1, DENND1A, AGBL2, CADM2
